Organism: Homo sapiens
Source: ChEA3, GTEx co-expression library
Content: the 300 genes whose expression follows the factor's most closely across GTEx samples

Co-expressed genes (299):
FENDRR SEMA3A FOXF2 ROR2 SYNM TACR2 MYLK SMTN PLA2G2C PGM5 MYL6 FOXP2 HOXB4 MEIS1 ACTG2 EML1 PLEKHO1 HOXB3 LIMS2 NRP2 STON1 TEAD3 KCNMB1 CACNA1H CNN1
MRGPRF PRICKLE2 LINC01082 ITGA1 TGFB1I1 ABL1 HOXB-AS3 BAG2 EPHA7 KLHL23 KANK2 ATP2B4 FOXP1 HAND2 SRF BTC KITLG WWTR1 ANTXR2 GJC1 MYH11 ANKS1A SYDE2 SPOP PPP1R12A
ILK KCNQ4 PARVA PALLD NT5DC3 HAND2-AS1 GLP2R HOXB2 RAP1A USP12 CSRP1 SEMA3E DPYSL3 NKX3-2 DHX35 PPP1R12C PDLIM7 CALD1 MAMDC2 RBPMS TES PRUNE2 ARHGEF26 LBR ACTN1
CHRM3 DES KCNMA1 SACK1D HOXA4 PDZRN3 TTC23 LINC01798 WLS EFCC1 STON1-GTF2A1L TNRC18 SAXO6 PTBP2 EMILIN1 SLMAP TRMT61A GPC4 SCMH1 PDE5A TBC1D1 ARHGEF25 KLHL42 NME4 CCDC69
BMP3 MYL9 LPP SAE1 PIEZO1 GTF2A1L MYOCD SORBS1 SETD1B CACNA1C MAB21L2 VCL CORO1C PPP1R12B FZD7 HOXA2 GOLPH3 VIP SMIM28 HOXA3 UBXN10 SSC5D TSPAN2 DCHS1 FNBP1
NKX6-1 COL4A6 PKIG PTGFRN COL4A5 TPCN2 TEAD2 FERMT2 SVIL LSM11 LMOD1 BMPR1A CCDC9B HAND1 ADAMTS9-AS1 DISP1 GUCY1A1 LAMA5 METTL24 ATF4 SLIT2 DENND2B ARMC9 TIPE1 SYNPO2
CACNB2 RGS2 MID1 LINC01797 MSRB3 LINC01799 SELENOM NIBAN1 ZNF219 ATL2 CHRM2 TRPC6 BCHE CAB39L FBXO30 PDZRN4 PGM5-AS1 PACERR NXN ADAM33 PDLIM4 PTGS1 PNCK DVL3 BOC
TPM1 LINC01581 TNFSF12 RNF150 RSPO2 RAB23 NKX2-3 SLC5A7 LZTS2 JPH2 EBF4 INPPL1 TCF21 TOR1AIP1 CDK8 TSHZ3 HIF3A SEMA3C WNT5B COL6A1 SMC2-DT PBX1 RNF216-IT1 TMEM252 MRGPRF-AS1
MFHAS1 ADH5 CUEDC1 DIP2C-AS1 TSPAN11 TLN1 FBXL22 EHBP1L1 RGMB NTSR1 TTC28-AS1 VEZF1 AFAP1 UNC45A DAPK3 F2RL2 LINC01695 UBE2Q2 TRIOBP QRFP INAFM2 DMPK RGMA ZEB1 RANBP3
HS1BP3 NSMCE4A PTMS PYGB IL4R SUPT20HL1 DIXDC1 MEIS2 MANBAL HSPB8 RRP8 COL24A1 P2RY14 CC2D2A JCAD WNT9A RASSF3 LRRC3-DT LRCH2 ADAMTS8 ADRB3 DCP1B LINC02135 ABCC1 KIAA0753
DPT NBL1 ERVFRD-1 ZNF503 ARRDC4 CHMP3 TSPAN18 HMCN2 ANKFY1 TACC1 MED22 TOX COL4A2 SERTAD4-AS1 MAF1 THUMPD1 IGHMBP2 FAM138B CAVIN2 PCSK7 ANKRD27 LINC01475 ARHGAP10 RRAS MYADM
DDR2 MRGPRD CNGA3 SGMS2 CAMK2G S1PR3 PALD1 LINC00163 ADAMTSL3 MLXIP NTN1 LINC02268 REEP1 LAMA4 TUBB6 CTDSP2 ANGPTL1 TOX2 BCL2L2 CRISPLD2 CBY1 PBX3 PRDM8 CYSLTR1

Transcription factor: FOXF1 (forkhead box F1)
